GO term: bundle of His development
Species: Canis lupus familiaris
Database: Gene Ontology annotations
Description: The process whose specific outcome is the progression of the bundle of His over time, from its formation to the mature structure. The bundle of His is part of the His-Purkinje system that transmits signals from the AV node to the cardiac Purkinje fibers.
Identifier: GO:0003166
Synonyms: atrioventricular bundle development
Parent terms: is a ventricular cardiac muscle tissue development; part of His-Purkinje system development
Child terms with annotated genes: atrioventricular bundle cell differentiation (2)
Aspect: biological process
Evidence codes: IEA electronic annotation

Genes annotated directly (1):
- TBX5 (T-box transcription factor 5): involved in, IEA

Further genes annotated to more specific terms (1):
IRX3
